etoposide
Homo sapiens, DSigDB

Evidence: approved drug, PubChem bioassay activity

Targets (24):
- CYP2C9 (cytochrome P450 family 2 subfamily C member 9)
- MDM4 (MDM4 regulator of p53)
- MDM2 (MDM2 proto-oncogene)
- NR5A1 (nuclear receptor subfamily 5 group A member 1)
- TOP2A (DNA topoisomerase II alpha): IC50 28.2 uM
- MAPK1 (mitogen-activated protein kinase 1)
- CHEK1 (checkpoint kinase 1)
- TOP2B (DNA topoisomerase II beta)
- CYP2D6 (cytochrome P450 family 2 subfamily D member 6 (gene/pseudogene))
- CYP1A2 (cytochrome P450 family 1 subfamily A member 2)
- ATM (ATM serine/threonine kinase)
- STK33 (serine/threonine kinase 33)
- TDP1 (tyrosyl-DNA phosphodiesterase 1): Potency 0.1636 uM
- GLP1R (glucagon like peptide 1 receptor): Potency 2.8184 uM
- CYP3A4 (cytochrome P450 family 3 subfamily A member 4)
- CASP3 (caspase 3): IC50 1.0 uM
- GMNN (geminin DNA replication inhibitor): Potency 2.3109 uM
- BARD1 (BRCA1 associated RING domain 1)
- MAPK3 (mitogen-activated protein kinase 3)
- NR5A2 (nuclear receptor subfamily 5 group A member 2)
- BRCA1 (BRCA1 DNA repair associated)
- NCOA1 (nuclear receptor coactivator 1): IC50 1.153 uM
- NCOA3 (nuclear receptor coactivator 3): IC50 0.37472 uM; IC50 2.482 uM
- CYP2C19 (cytochrome P450 family 2 subfamily C member 19)
